GO term: ribosome disassembly
Species: Canis lupus familiaris
Database: Gene Ontology annotations
Description: The disaggregation of a ribosome into its constituent components; includes the dissociation of ribosomal subunits.
Identifier: GO:0032790
Parent terms: is a organelle disassembly
Child terms with annotated genes: rescue of stalled cytosolic ribosome (24)
Aspect: biological process
Evidence codes: IBA biological aspect of ancestor; IEA electronic annotation

Genes annotated directly (2):
- GFM2 (GTP dependent ribosome recycling factor mitochondrial 2): involved in, IEA; IBA
- A0A8I3NNB4: involved in, IBA

Genes annotated directly: involved in, IEA (9):
ASCC2 ASCC3 CDK5RAP3 DDRGK1 DENR MTIF3 RNF10 TRIP4 UFSP2

Further genes annotated to more specific terms (18):
- ANKZF1 (ankyrin repeat and zinc finger peptidyl tRNA hydrolase 1)
- ELAC1 (elaC ribonuclease Z 1)
- GCN1 (GCN1 activator of EIF2AK4)
- KLHDC10 (kelch domain containing 10)
- LTN1 (listerin E3 ubiquitin protein ligase 1)
- MRPL58 (mitochondrial ribosomal protein L58)
- MTRES1 (mitochondrial transcription rescue factor 1)
- MTRFR (mitochondrial translation release factor in rescue)
- NEMF (nuclear export mediator factor)
- PTRH1 (peptidyl-tRNA hydrolase 1 homolog)
- RNF14 (ring finger protein 14)
- RNF25 (ring finger protein 25)
- SAYSD1 (SAYSVFN motif domain containing 1)
- SKIC3 (SKI3 subunit of superkiller complex)
- TCF25 (transcription factor 25)
- TRNT1 (tRNA nucleotidyl transferase 1)
- USP10 (ubiquitin specific peptidase 10)
- ZNF598 (zinc finger protein 598, E3 ubiquitin ligase)
